long-chain fatty acid import
Homo sapiens, Harmonizome dataset GO Biological Process Annotations

The directed movement of long-chain fatty acids into a cell or organelle. A long-chain fatty acid is a fatty acid with a chain length between C13 and C22. (Gene Ontology, GO_0044539)

Link: http://amigo.geneontology.org/amigo/term/GO:0044539
Set type: biological process
Association: gene-biological process associations from curated gene annotations
Measurement: association by literature curation

Genes (7):
- ACSL3 (acyl-CoA synthetase long chain family member 3)
- CD36 (CD36 molecule (CD36 blood group))
- SLC27A4 (solute carrier family 27 member 4)
- FABP3 (fatty acid binding protein 3)
- SLC27A2 (solute carrier family 27 member 2)
- ACSL1 (acyl-CoA synthetase long chain family member 1)
- SPX (spexin hormone)
